Organism: Saccharomyces cerevisiae S288C
Source: Saccharomyces Genome Database phenotype annotations

Genes whose perturbation gives this phenotype (2):
- BCK1 (mitogen-activated protein kinase kinase kinase BCK1): null, systematic mutation set PMID:17469871
- SLT2 (mitogen-activated serine/threonine-protein kinase SLT2): null, systematic mutation set PMID:17469871

Phenotype: resistance to chemicals: decreased (propyl dihydroferulate)
Parent terms: is a resistance to chemicals: decreased
